Organism: Homo sapiens
Source: miEAA, miRPathDB GO Biological process mature

microRNAs (1):
- hsa-miR-25-3p

microRNA set: positive regulation of interleukin-18 production
